# Toxic multinodular goiter

Organism: Homo sapiens
Source: Enrichr library PheWeb 2019
Set type: genes mapped to variants associated with a trait
Resource: http://pheweb.sph.umich.edu/

Genes (15):
- HPGD (15-hydroxyprostaglandin dehydrogenase)
- DUSP4 (dual specificity phosphatase 4)
- CEP15 (centrosomal protein 15)
- DNAH5 (dynein axonemal heavy chain 5)
- TVP23C-CDRT4 (TVP23C-CDRT4 readthrough)
- CDRT4 (CMT1A duplicated region transcript 4)
- OR10V1 (olfactory receptor family 10 subfamily V member 1)
- PATZ1 (POZ/BTB and AT hook containing zinc finger 1)
- ADGRB3 (adhesion G protein-coupled receptor B3)
- NTRK3 (neurotrophic receptor tyrosine kinase 3)
- LIPC (lipase C, hepatic type)
- GRIN2B (glutamate ionotropic receptor NMDA type subunit 2B)
- TVP23C (trans-golgi network vesicle protein 23 homolog C)
- DNAJC6 (DnaJ heat shock protein family (Hsp40) member C6)
- CDH2 (cadherin 2)
